# NFATC3 (nuclear factor of activated T cells 3)

Organism: Homo sapiens
Source: ChEA3 tissue library, colon
Content: genes co-expressed with the factor in samples of this tissue

Co-expressed genes (300):
KRT73, CTD-2547E10.6, KIF28P, ANTXRLP1, RP11-100G15.12, RP3-465N24.5, BP-2171C21.2, TEX21P, CTC-250P20.2, FAM238A, BMS1P7, AC004381.8, C5orf67, BMS1P3, AC005779.2, RPL13P6, STRIP1, RP11-553K23.2, GPR79P, RP11-403I13.4, PPP1R2P1, MED28P7, RFPL1, AP002884.2, XX-FW81066F1.2,
RP11-508N22.9, HMGN2P38, RP13-210D15.9, NBPF5P, AP005242.1, ZNF839P1, RP11-885B4.2, HMGB1P35, RP11-403P17.5, DEFB131A, DEFB109B, CTD-2207L17.1, RPSAP41, GRIFIN, RP11-84A14.6, RP11-303G3.6, RP11-481L19.2, RP13-210D15.4, OR52H2P, RP11-74M13.5, PDZK1P1, IFITM4P, RP11-481L19.3, HMGN2P35, DEFB109A,
ENPP7P2, SPINK7, GIMD1, RP11-382B18.5, AC130709.1, CTD-2313N18.7, PARP4P3, SPDYE18, RP3-511B24.5, RP11-157L3.6, MOXD2P, CTXN2, CTC-295J13.3, RP11-50E11.2, RP11-369J21.13, RP11-403I13.9, AC016582.2, RP11-1221G12.2, ENPP7P1, CLDN34, AC009120.3, ENPP7P3, RP4-614O4.11, TRGV1, DEFB109D,
ENPP7P7, AC007283.4, CEACAM20, CYP4A26P, OR5BK1P, HMGN2P47, DASS-23B5.1, RP11-262H14.11, RP11-15B24.3, AC025263.3, RP11-402G3.5, RP11-690I21.3, HSFY2, PFN1P3, ENPP7P4, ZNF705A, SIGLEC22P, TDH, RP11-106M3.2, MGAM2, AC131097.4, RP1-172N19.1, MRPS6P2, PGBD4P3, GLUD1P6,
RP11-141C7.5, CPLX3, ABCB1, RP11-266K4.1, ACOT6, RP11-495P10.10, OR5AH1P, OR2A1, SMURF2P1, MRPL35P3, CLEC20A, HCG27, RP13-33H18.1, CDRT15, OR8T1P, PRSS51, RP11-402G3.3, PFN1P4, AC144568.4, RP11-119D9.4, RP11-343C2.7, AC055876.1, RP11-23J9.7, ERLEC1P1, OR52V1P,
FAM25BP, CR848007.2, AC213203.1, FAM25G, AC007228.8, RP4-777O23.3, RP11-474N8.9, RP11-214K3.25, PPP1R2P2, SULT1A3, YTHDF3, RP11-727A23.8, PFN1P6, ZFP92, BMS1P2, RAB40AL, TTC36, SERTM2, HCG22, ST3GAL1P1, GPR61, AC090958.5, KCNK4, IMPA1P1, RP11-433C9.3,
RP11-586K12.13, NUP210P3, AC073135.8, CICP6, VPS11, RP11-404P21.9, PTP4A1P6, PZP2P, RAB28P5, RP11-343C2.9, AF011889.5, ULK4P2, RP11-204M4.2, TMED11P, FAM25A, BMS1P4, AC018804.6, ZNF883, RP11-69H7.2, UOX, AC000095.12, GOLGA8M, RP5-937E21.8, RP11-231C14.6, SLC6A21P,
RP11-894J14.5, RP11-12A20.11, CCDC179, GABARAPL3, RP11-295P9.13, AC010642.2, OR6E1P, RBMY2EP, ALX3, CCDC150P1, AL450992.6, HMGN2P27, TRIM17, SCAMP1, AC114737.3, RP11-741G21.1, RPS21P4, CEP164P1, RP11-23J9.6, RP11-206L10.8, PGA5, ETDB, ZCCHC18, GS1-259H13.13, AC010547.9,
UBE2L2, RP11-64D22.5, RP11-96C23.11, ADAM20P1, CTC-459F4.6, PTCHD3P1, AC007875.2, GS1-124K5.8, RP11-440I14.4, NUPR2, RP11-113C12.4, SNX18P26, GJA9, TRIM26BP, RP11-98L12.2, SPTLC1P1, CD99P1, CCDC192, SLC25A24P1, RPL7P42, NKX2-2, PFN1P8, NIPA2P1, GLUD1P2, RP11-572F4.1,
KRT89P, RP11-330M2.4, FAM91A3P, OR14A2, RP11-192I24.1, RP11-505K9.4, RP11-58C22.1, CALR4P, PFN1P10, CSPG4P13, RP11-55J15.2, RP11-340E6.1, RP11-100G15.10, RP11-574K11.31, RP11-248C1.3, LINC00674, ZNF550, CCL27, UBE2Q2P11, RP11-1223D19.1, HNRNPA1P62, FBP2, ANKRD18CP, RP11-123K3.4, RHOXF1P1,
AC092835.2, TEX12, RP5-875O13.6, RP11-141C7.2, PARGP1, RP11-702H23.2, RP11-392E22.5, RP11-551L14.8, MT1CP, CH17-478G19.2, VENTXP6, RPL23AP34, FAM187B2P, KRTAP5-2, RP11-1396O13.1, OR7E13P, CASP8AP2, RP11-458D21.5, RP11-755J8.1, AC007272.3, DCST1, CSPG4P5, AKAP17BP, UHRF2P1, TRAJ53,
RP11-6B6.3, PLGLA, SEC16B, RP4-533D7.3, ALG1L2, MIPEPP3, NPPA, RP11-453E17.3, RP1-302G2.5, CSPG4P11, BP-2189O9.2, OR2C3, BPIFB9P, AC023908.1, SERGEF, ZNF512, ATE1OSP, AC073464.7, U82670.9, PPP2R2D, RBMY2TP, NUS1P2, AC096579.13, RP11-697N18.3, RP11-353N4.5
